Organism: Homo sapiens
Source: Gene Ontology annotations
Aspect: molecular function
Evidence codes: IBA biological aspect of ancestor; IDA direct assay; IEA electronic annotation; ISS sequence or structural similarity; TAS traceable author statement

Genes annotated directly (11):
- GDPD5 (glycerophosphodiester phosphodiesterase domain containing 5): enables, IDA (has input GPC6; part of positive regulation of neuron differentiation; has input GPC3) PMID:27693046; IDA (has input GPC6) PMID:31932507; IDA (has input RECK; part of negative regulation of amyloid precursor protein biosynthetic process) PMID:33731436; IEA
- ABHD16A (abhydrolase domain containing 16A, phospholipase): enables, ISS; IBA; IEA
- PLA2G10 (phospholipase A2 group X): enables, IEA; ISS PMID:20844270
- ABHD12 (abhydrolase domain containing 12, lysophospholipase): enables, IDA PMID:30643283
- PNLIPRP2 (pancreatic lipase related protein 2 (gene/pseudogene)): enables, IDA PMID:17401110; IDA PMID:18702514
- LYPLA1 (lysophospholipase 1): enables, IDA PMID:21393252
- LIPG (lipase G, endothelial type): enables, IDA PMID:10192396; IEA
- LPL (lipoprotein lipase): enables, ISS PMID:10727238
- LIPI (lipase I): enables, IDA PMID:12963729; TAS; IBA; IEA
- LIPC (lipase C, hepatic type): enables, TAS PMID:3244012
- LIPH (lipase H): enables, IDA PMID:12963729; TAS; IBA; IEA

Genes annotated directly: enables, IBA (7):
- ABHD16B (abhydrolase domain containing 16B)
- DDHD1 (DDHD domain containing 1)
- SEC23IP (SEC23 interacting protein)
- ABHD8 (abhydrolase domain containing 8)
- PITPNM3 (PITPNM family member 3)
- ABHD5 (abhydrolase domain containing 5, lysophosphatidic acid acyltransferase)
- DDHD2 (DDHD domain containing 2)

Genes annotated directly: enables, IEA (14):
ABHD6, NAPEPLD, PLA2G3, PLA2G4A, PLA2G4B, PLA2G4C, PLA2G4D, PLA2G4E, PLA2G4F, PLAAT1, PLAAT3, PLB1, PLBD2, PNPLA8

Shown not to apply (1):
- PLBD1 (phospholipase B domain containing 1): enables, IDA PMID:40146846

Further genes annotated to more specific terms (77):
ABHD12B, ABHD3, ABHD4, ASPG, BDKRB2, CCL5, CCR1, CCR5, CHRM1, CHRM3, CHRM5, EDNRA, ENPP2, F2RL2, GDE1, GDPD1, GDPD2, GDPD3, GDPD4, GPLD1, LCAT, LGALS13, LYPLA2, LYPLAL1, MGLL,
NOTUM, OC90, PDIA3, PGAP6, PHOSPHO1, PLA1A, PLA2G12A, PLA2G12B, PLA2G15, PLA2G1B, PLA2G2A, PLA2G2C, PLA2G2D, PLA2G2E, PLA2G2F, PLA2G5, PLA2G6, PLA2G7, PLAAT2, PLAAT4, PLAAT5, PLCB1, PLCB2, PLCB3, PLCB4,
PLCD1, PLCD3, PLCD4, PLCE1, PLCG1, PLCG2, PLCH1, PLCH2, PLCL1, PLCL2, PLCZ1, PLD1, PLD2, PLD6, PNLIP, PNLIPRP1, PNLIPRP3, PNPLA2, PNPLA3, PNPLA4, PNPLA6, PNPLA7, PRDX6, PROCA1, SGMS1,
SGMS2, SMPD1

GO term: glycerophospholipase activity
Catalysis of the hydrolysis of a glycerophospholipid.
Identifier: GO:0004620
Synonyms: glycerophospholipid hydrolase activity
Parent terms: is a phospholipase activity
Child terms with annotated genes: A2-type glycerophospholipase activity (36); C-type glycerophospholipase activity (33); D-type glycerophospholipase activity (6); B-type glycerophospholipase activity (1); A1-type glycerophospholipase activity (42)
